immature eye
Danio rerio, FishEnrichr library Anatomy GeneRIF

Set type: genes linked to the term through PubMed papers that mention both

Genes (41):
- mycn (MYCN proto-oncogene, bHLH transcription factor)
- bcl6aa (BCL6 transcription repressor aa)
- yap1 (Yes1 associated transcriptional regulator)
- gfap (glial fibrillary acidic protein)
- neurod1 (neuronal differentiation 1)
- hdac1 (histone deacetylase 1)
- znf703 (zinc finger protein 703)
- ninl (ninein-like)
- foxe3 (forkhead box E3)
- sox11a (SRY-box transcription factor 11a)
- meis1b (Meis homeobox 1 b)
- ihhb (Indian hedgehog signaling molecule b)
- pitx3 (paired-like homeodomain 3)
- pax6a (paired box 6a)
- sfrp1a (secreted frizzled-related protein 1a)
- ahr2 (aryl hydrocarbon receptor 2)
- fgf1a (fibroblast growth factor 1a)
- sox21a (SRY-box transcription factor 21a)
- gap43 (growth associated protein 43)
- lama1 (laminin subunit alpha 1)
- get1 (guided entry of tail-anchored proteins factor 1)
- obscna (obscurin, cytoskeletal calmodulin and titin-interacting RhoGEF a)
- dzank1 (double zinc ribbon and ankyrin repeat domains 1)
- rab8a (RAB8A, member RAS oncogene family)
- cc2d2a (coiled-coil and C2 domain containing 2A)
- zic2a (zic family member 2 (odd-paired homolog, Drosophila), a)
- wwtr1 (WW domain containing transcription regulator 1)
- hsf1 (heat shock transcription factor 1)
- six6b (SIX homeobox 6b)
- sfrp5 (secreted frizzled-related protein 5)
- vps18 (VPS18 core subunit of CORVET and HOPS complexes)
- hsp70.3 (heat shock cognate 70-kd protein, tandem duplicate 3)
- shha (sonic hedgehog signaling molecule a)
- sox4a (SRY-box transcription factor 4a)
- vsx2 (visual system homeobox 2)
- cdkn1a (cyclin dependent kinase inhibitor 1A)
- ihha (Indian hedgehog signaling molecule a)
- gdf6a (growth differentiation factor 6a)
- enpp2 (ectonucleotide pyrophosphatase/phosphodiesterase 2)
- sox9b (SRY-box transcription factor 9b)
- pcdh19 (protocadherin 19)
